Organism: Xenopus laevis
Source: Gene Ontology annotations
Aspect: biological process
Evidence codes: ISS sequence or structural similarity

Genes annotated directly (1):
- slc5a8.L (solute carrier family 5 member 8, gene 1 L homeolog): acts upstream of or within, ISS

GO term: nitrate transmembrane transport
The directed movement of nitrate into, out of or within a cell, or between cells, by means of some agent such as a transporter or pore.
Identifier: GO:0015706
Parent terms: is a transmembrane transport; is a nitrate import
